Phenotype: nullo X gamete
Species: Caenorhabditis elegans
Database: WormBase phenotype annotations
Description: Animals produce ova/sperm that contain no X chromosome in a nonmendelian segregation pattern.
Identifier: WBPhenotype:0001631
Parent terms: is a X chromosome nondisjunction

Genes whose perturbation gives this phenotype (7):
- dpy-26 (Condensin complex subunit dpy-26): (allele) WBPaper00001011
- dpy-28 (Condensin complex subunit 1): (allele) WBPaper00001011
- him-3 (HORMA domain-containing protein): (allele) WB:WBVar00143776
- him-4 (EGF-like domain-containing protein;Ig-like domain-containing protein): (allele) WB:WBVar00143875; (allele) WB:WBVar00143876
- him-6 (RecQ-like DNA helicase blm-1): (allele) WB:WBVar00143997
- him-7: (allele) WBPaper00000179
- xpf-1 (DNA repair endonuclease XPF): (allele) WB:WBVar00144036
